Organism: Homo sapiens
Source: ChEA3 tissue library, breast
Content: genes co-expressed with the factor in samples of this tissue

Co-expressed genes (300):
RO60, ERCC6L2, ZBED6, CEP350, STAM2, SP3, ARL5A, ZNF252P, MAP3K2, GAPVD1, BARD1, ARHGAP12, CHD6, MGA, PPP4R2, BCLAF1, ZNF12, STX17, SPOPL, HECTD1, MED13, DDX6, SBNO1, ARID2, DENND4C,
PTBP3, ZBTB41, DPY19L4, STAG1, ZNF510, PDS5B, BRCA2, ATAD2B, NUCKS1, DCUN1D1, RIF1, PGGT1B, RBAK, LRRC58, CAND1, SPICE1, ZNF24, PPP6R3, DMXL1, ALMS1, RBM12B, PTPN4, BIRC6, BRWD1, SIX4,
ZNF451, LMBRD2, ZNF254, AFTPH, APC, PHACTR2, SIKE1, CREB1, ATP6V1A, ASB7, RBM27, ZNF845, ZDHHC20, ZNF564, MIB1, DNAJC13, RLIM, KLHL28, INPP4B, ZNF572, ATR, HAPSTR1, SETX, DICER1, MATR3,
ZMYM2, SNX4, PPP1R12A, VMA21, TLK2, ZFP1, NRIP1, PARD6B, TBC1D5, CSDE1, SCAMP1, TRIQK, APPBP2, NBN, SCAF11, ZBTB6, RAB22A, TOP2B, DMXL2, ZNF484, PHF3, ATMIN, BAG5, PRPF40A, ARHGAP5,
UBR3, SLC25A24, CMTR2, BAGE2, AGGF1, OXR1, ZZZ3, ZNF680, REST, ZMYND11, MSH3, SLC44A1, PRELID3B, STRBP, ACAP2, FANCM, TRPM7, ZBTB11, RANBP2, VCPIP1, USF3, PDIK1L, PLCG2, INTS2, PPM1A,
CCNT1, TOPBP1, ZNF654, ATG2B, STYX, USP37, DNAJB14, SYNJ2BP, HELZ, RC3H2, ZNF627, SCAF8, DCP2, DPP8, EPS15, UBE4A, ZFP62, EPC2, LRBA, KDM5B, AQR, NMD3, BRIP1, MAP4K3, HLTF,
ARPP19, CHMP2B, SACK1B, DHX40, IDE, CLOCK, TOGARAM1, SOCS4, RPS6KB1, TMED8, NRAS, ZNF525, CRNKL1, LTN1, GAN, MBD4, ZNF267, FNIP1, ZNF644, CHD1, USP34, RALGAPA1, NSD1, EPB41L5, LMBR1,
ANKIB1, OTUD6B, COIL, MOB1A, MIER3, ZBTB24, ZNF322, MARCHF6, SP1, KMT5B, KBTBD7, ZNF260, ELK4, C3orf38, CCDC117, EIF4B, LIN54, ZBTB37, MAN1A2, SENP6, EXOC6, ZNF217, CPNE3, RANBP17, NCOA3,
SMIM14, FAM217B, TMX1, B3GALNT1, SYDE2, ICE1, PRMT9, UBR5, GSK3B, ZNF460, SRBD1, ALG10, PIK3R4, TOPORS, H1-3, FAM171B, DYRK2, XIAP, WAPL, VIRMA, MBNL3, ZFP90, GPD2, PDS5A, ZBTB1,
GDAP2, ANKRD18EP, UPF2, TMOD3, PARD3, TRIP11, CLTC, GNAI3, TRIM37, H1-5, FAM106DP, AP1G1, H4C5, ZFYVE16, UTP23, ZBTB33, ZHX1, CHD8, XRN1, SP4, ZNF33A, ATXN7, ZNF518A, FBXO33, PANK3,
PRKAR1A, NBEA, MTRNR2L12, SPAST, SNX13, ZNF138, ZNF624, SF3B1, HOMER1, ZNF730, ZC3H11A, SPIN1, CCSER1, MARCHF7, SLC2A3P4, INIP, CEP192, TBK1, KLHL11, RNF169, RMP64, XPO4, ARFIP1, ARB2A, BTBD7,
PPP2R5E, COG5, GLRX5, RP11-3K24.3, STXBP3, WDR5B, FAM199X, CSTF1, PWWP2A, RP11-382A20.3, ZNF184, ARL5B, PLEKHF2, HNRNPLL, CSNK1A1, SKA2, ZMYM4, SENP1, ZFX, RNF139, CARMIL1, TSPYL1, NIPBL, KIF5B, PHF20L1

Transcription factor: ZNF148 (zinc finger protein 148)
